Organism: Nakaseomyces glabratus CBS 138
Source: Gene Ontology annotations
Aspect: biological process
Evidence codes: IEA electronic annotation

Genes annotated directly (2):
- CAGL0C03069g: acts upstream of or within, IEA
- CAGL0J06226g: acts upstream of or within, IEA

GO term: phosphatidylethanolamine biosynthetic process
The chemical reactions and pathways resulting in the formation of phosphatidylethanolamine, any of a class of glycerophospholipids in which a phosphatidyl group is esterified to the hydroxyl group of ethanolamine.
Identifier: GO:0006646
Synonyms: phosphatidylethanolamine anabolism; phosphatidylethanolamine biosynthesis; phosphatidylethanolamine formation; phosphatidylethanolamine synthesis
Parent terms: is a phosphatidylethanolamine metabolic process; is a glycerophospholipid biosynthetic process
